# ELF5-23300383-T47D-HUMAN

Organism: Homo sapiens
Source: Harmonizome dataset ChEA Transcription Factor Binding Site Profiles
Set type: transcription factor binding site profile
Association: gene-transcription factor binding site profile associations from low-throughput or high-throughput transcription factor functional studies
Measurement: association by data aggregation

Genes (1054):
AADAT, ABCA4, ABHD2, ABTB2, ACBD5, ACER3, ACOT2, ACOT4, ACOX1, ACSL3, ACSM6, ADAM10, ADAM18, ADGRA1, ADGRF1, ADGRL4, ADIPOR2, ADORA2A, ADPRHL1, AFF4, AGAP1, AGGF1, AHRR, AIFM1, AK2P2,
AKR1E2, ALDOA, ALG3, ALKAL1, ALPK1, ALPL, AMN1, ANK3, ANKK1, ANKRD13A, ANKRD35, ANKRD42, ANKRD46, ANKRD49, ANKZF1, ANO6, ANXA11, ANXA3, AP3B1, AP3M1, AP5M1, APMAP, APOD, APP, AQR,
ARF6, ARHGAP19, ARHGAP32, ARHGAP5-AS1, ARHGEF3, ARID5B, ARL15, ARMCX4, ARPC5L, ARRDC1-AS1, ASAP1, ASB1, ASB7, ASF1A, ASIC1, ASIP, ASPH, ATF7, ATP5MJ, ATP6V0D1, ATP6V1D, ATP6V1H, ATP9A, AVPR2, AXDND1,
AZIN2, BAZ1A, BAZ2A, BCAS4, BCL3, BDH1, BEGAIN, BIRC2, BMP7, BMS1, BORCS7, BRD9, BRSK2, BTAF1, BTG4, C11orf24, C11orf52, C11orf65, C12orf57, C16orf82, C1GALT1, C2CD3, C2CD5, C3AR1, C5orf34,
C6orf132, C6orf62, C8orf44, C8orf76, C9orf152, C9orf163, CAB39, CABP1, CALCOCO1, CALD1, CAMK1D, CAPN13, CAPNS1, CARMIL1, CBR4, CCAR2, CCDC26, CCDC6, CCDC63, CCDC90B, CCN4, CCNJ, CCNL1, CCNT1, CCNYL2,
CD36, CD5, CD55, CDC42SE2, CDIN1, CDK6, CEBPZ, CELF2, CEMIP, CENPH, CEP120, CEP152, CEP250, CFAP20DC, CFL1, CHCHD2, CHCHD5, CHFR, CHMP4B, CHN2, CHRM1, CHST4, CHSY1, CIMAP1A, CISD1,
CISH, CLDN17, CLEC3A, CLINT1, CLMB, CMTM7, CNOT6L, COL2A1, COMMD9, COPB2, COPS2, COQ3, COX5B, COX7C, CPEB3, CPSF6, CPT1A, CRABP2, CRACDL, CRCP, CREB3L1, CRKL, CRTC2, CRTC3, CSF1,
CTNND1, CTSD, CTTNBP2NL, CUEDC1, CYB561A3, CYB5R2, CYBC1, CYP11B2, CYP2E1, CYP4X1, DAB2, DBNDD2, DCAF11, DCUN1D4, DDIT3, DDOST, DDX21, DDX23, DDX27, DEF6, DELE1, DENND1A, DENND1B, DEPDC4, DERA,
DET1, DHRS1, DHX15, DHX33, DHX35, DHX37, DHX8, DIP2C-AS1, DLX3, DMAP1, DMTF1, DMXL2, DNAJC14, DNM1L, DNPEP, DOP1B, DPAGT1, DPP9, DPY19L4, DPYSL3, DUSP5, DYNLRB1, DYNLRB2, EAPP, ECSIT,
ECT2, EDN1, EEF1A1, EFR3A, EGFLAM, EGFR, EHF, EIF1AD, EIF1B, EIF2AK1, EIF2B5, EIF3H, EIF4EBP1, EIF6, ELF2, ELK3, ELOCP3, ELOVL5, ELOVL6, EMB, EMSY, ENDOD1, ENSA, EOLA2, EOMES,
EPN3, ERBIN, ERC2, ERGIC2, ERH, ERICH5, ERLIN2, ESRP2, ESYT1, ETFBKMT, EVX1, EXOC2, EXPH5, F11R, FADD, FAIM2, FAM135B, FAM169BP, FAM180A, FAM76B, FANCF, FASTKD5, FBN1, FBXL9P, FBXO32,
FBXO34, FBXO38, FBXO5, FBXW8, FCGR2A, FCHSD1, FFAR4, FGD6, FGFR1, FIBP, FIS1, FKBP14, FKBP1A, FKBP3, FKBP4, FLJ33534, FLJ44385, FLJ44477, FMO4, FMO5, FNIP2, FNTA, FOXA1, FOXC1, FOXD2,
FOXP4, FRAT2, FRG1, FRMPD2, FTMT, FUNDC1, FYRD1, FZD1, FZD8, G2E3, G3BP1, GABPA, GABPB1, GARS1, GATD3, GCC2, GCOM1, GDF10, GEN1, GFM2, GFPT2, GGA1, GHR, GLI4, GMFB,
GNB3, GNB4, GPATCH4, GPBP1, GPC6, GPR108, GPR179, GPR84, GPRIN2, GPSM1, GPX8, GRB2, GRB7, GREM2, GRIK4, GRM4, GRPEL2, GSDMA, GSDMC, GSTCD, GSTO2, GTF2F2, GTPBP4, GTSE1, GUCY1A2,
GUSBP4, HARS1, HAS2, HCN1, HDDC2, HDDC3, HEATR1, HFM1, HIC1, HIGD2A, HIGD2B, HIKESHI, HILPDA, HINFP, HINT1, HMBOX1, HMHB1, HNMT, HNRNPF, HPS5, HPS6, HSH2D, HSPA4, HSPA8, HSPE1,
HUNK, IDH3A, IER2, IFNLR1, IFT140, IFT46, IGF1R, IGSF9, IKBKB, IKZF4, IL18, IL9, ILRUN, IMPA1, ING1, INO80C, INTS13, INTS4, INTS6L, IPO8, IRAK4, IRF1, IRF2BPL, IRS2, ISG20L2,
ITGAV, ITPKB, IVD, JOSD2, JRK, JUN, JUNB, KANSL3, KAT6A, KAZALD1, KCNJ9, KCNV1, KDM5A, KHDRBS2, KIF11, KIF13B, KIF16B, KIF3B, KLC2, KLF10, KLHL20, KMT2C, KNOP1, KNTC1, KRT17,
KRT36, KRT8, KU-MEL-3, KYNU, LAMA5, LAMP1, LAS1L, LCA10, LDLRAD4, LEAP2, LFNG, LHPP, LIFR, LIMA1, LINC00029, LINC00189, LINC00308, LINC00482, LINC01547, LINC02961, LITAF, LLPH, LMAN2, LMNB2, LMX1B,
LNX1, LOC100128655, LOC100129940, LOC391742, LOC439951, LOC642131, LOC646813, LOC646976, LOC654342, LPCAT1, LPIN2, LPXN, LRATD2, LRFN5, LRTM2, LSG1, LSM3, LTC4S, LTN1, LUC7L, LUZP6, LY6S-AS1, LYN, LYZL6, MAF1,
MAK, MAL2, MALAT1, MAML3, MAPK13, MAPK1IP1L, MCAT, MCL1, MCM3AP, ME3, MED13L, MED23, MED30, MED4, MED7, MEF2A, MEF2C, MEF2D, MEGF8, MEIS2, METTL2B, MFAP3L, MFSD2A, MGC34796, MGST1,
MID1, MIPEP, MIR4453HG, MIR7-3HG, MKKS, MKLN1, MKRN3, MLLT3, MLPH, MOCS3, MON1B, MON2, MORC3, MORF4L2, MPDZ, MPHOSPH6, MPPED2, MRFAP1, MROH6, MRPL1, MRPL24, MRPL44, MRPL52, MRPL53, MRPS23,
MSL1, MTA2, MTDH, MTFR2, MTIF2, MTMR9, MTRES1, MUSK, MX1, MXD3, MXRA8, MYC, MYCBP, MYEOV, MYG1, MYO18A, MYOF, NAA35, NAALADL2, NABP2, NAIF1, NAT1, NAXD, NCAM2, NCBP2,
NCOA3, NCOA4, NCOR1P1, NCR2, NDC1, NDFIP2, NDRG1, NDUFA2, NDUFAF1, NDUFV1, NEK10, NEMF, NFE2L2, NFIA, NFKB1, NFKB2, NHERF1, NKAPP1, NLGN1, NLN, NME1, NME9, NOB1, NOC3L, NOD1,
NOL10, NOP10, NOTCH1, NPAS4, NPM3, NPY1R, NPY4R, NR2F1, NR4A2, NRARP, NSD3, NSUN3, NTM, NTN4, NUDT18, NUDT5, ODF2, OK/SW-CL.36, ONECUT1, OPCML, OR2F1, OR2J1, OR4A5, OR4C46, OR4D9,
OR4F6, OR4Q3, OR8B8, OR8U1, OR9K2, OSER1, OSR1, OTUB1, OXR1, PARG, PAX7, PBOV1, PBX3, PCBP2, PCDHB2, PCM1, PCYT1A, PDE12, PER2, PERP, PEX12, PEX2, PEX26, PFDN5, PFKFB3,
PGBD4, PGCKA1, PGM5, PHACTR1, PHF1, PHF8, PIAS2, PIBF1, PIGB, PIGC, PIGT, PIM3, PIP, PLAC8, PLAGL1, PLEKHA6, PLEKHA8P1, PLET1, PLPP2, PLXND1, PMF1, PMP2, PMS2CL, PNN, POLD4,
POTEA, POU5F1B, POU6F2, PP13004, PPARD, PPIP5K2, PPP1CC, PPP1R9B, PPP2R1A, PPP2R3C, PRDM10-DT, PREP, PRICKLE2, PRKAG2, PRKCB, PRKCH, PRPF6, PRR5, PRRC2B, PRSS27, PSCA, PSEN2, PSKH2, PSMA4, PSMA6,
PSMC3, PSMF1, PTCD2, PTGES, PTGFRN, PTPN12, PTPN3, PTPRJ, PURB, PXDC1, PYGB, PYM1, PYROXD1, PYROXD2, RAB26, RAB2A, RAD50, RAD51B, RAG2, RAI14, RALY, RAP2A, RAPGEF3, RARA, RASAL1,
RASGEF1A, RASSF3, RB1CC1, RBBP5, RBIS, RBM22, RBM34, RBM4B, RBSN, RC3H1, RCC2, RDH10, REEP3, RERG, REXO4, RFTN1, RFX2, RGS9, RHBDD2, RHOC, RHOH, RIMBP2, RIPK1, RLF, RNF11,
RNF139, RNF146, RNF217, RNPEP, ROCK1, RPH3A, RPL29, RPL32, RPL35, RPL37, RPS19, RPS20, RPS24, RPS3, RPS6KC1, RPS7, RRM2B, RRS1, RSPH1, RSPH3, RSU1, RTCA, RTKN2, RTRAF, RUBCN,
RUBCNL, RUNX1, RUNX2, RUVBL2, S100A9, S1PR3, SACK1C, SACK1H, SACM1L, SAGE1, SAP18, SARAF, SBNO2, SCAF11, SCAF4, SCAF8, SCAND1, SCFD1, SCN11A, SCNM1, SCOC, SCRN1, SCYL3, SDCBP, SDHD,
SDR39U1, SEC11B, SEC24C, SEC61G, SECISBP2, SELENOH, SELL, SEMA3E, SEMA4B, SEMA6A, SENP8, SERP1, SERTAD4, SET, SETD9, SF3A3, SF3B2, SF3B5, SFPQ, SHB, SIGLEC16, SIL1, SIPA1L3, SLC12A2, SLC16A14,
SLC17A4, SLC1A1, SLC25A14, SLC29A2, SLC2A1, SLC2A9, SLC30A6, SLC33A1, SLC43A3, SLC45A4, SLC52A3, SLC7A11, SLC9A3, SLC9A8, SLCO1C1, SLITRK5, SLX4IP, SMARCA2, SMARCAL1, SMARCD2, SMCO4, SMG7, SMG8, SMIM15, SMS,
SMYD2, SNAPC1, SNHG11, SNORA13, SNPH, SNRPA1, SNRPB2, SNTB1, SNX16, SNX19, SOCS4, SOX10, SP1, SPATA12, SPINK4, SPPL2A, SPRED2, SPRYD3, SPTBN2, SPTLC2, SRCIN1, SRPRA, SRSF5, SRXN1, SSBP2,
SSH3, ST3GAL1, ST3GAL4, ST6GALNAC1, ST6GALNAC4, ST8SIA6, STAM2, STARD10, STARD4, STEEP1, STK24, STMN2, STMN3, STN1, STX19, STX3, STX5, STXBP2, STXBP6, STYXL1, SUDS3, SULF1, SUPT4H1, SVIL, SVIP,
SVOP, SYF2, SYNJ1, SYNJ2, SYPL1, SYS1, SYT12, SYT15, TACO1, TADA2A, TADA3, TAF2, TAF7, TBC1D9, TBL1XR1, TBPL1, TC2N, TCIM, TCP11, TDP1, TEAD4, TECTA, TENM2, TERC, TEX26,
TFRC, TGM2, THAP1, THRB, THSD4, TIMM10, TIMM8B, TKFC, TLCD5, TLE1, TLE3, TM9SF2, TMBIM1, TMBIM4, TMEM123, TMEM126B, TMEM135, TMEM174, TMEM200A, TMEM258, TMF1, TNFSF10, TNIP1, TNRC18, TNS2,
TNS3, TOB1, TOMM40L, TP53I11, TPBG, TPD52L2, TPTE, TRAPPC3, TRAPPC6B, TRAPPC9, TRHR, TRIM11, TRIM48, TRIM55, TRIM7, TRIM8, TRIP4, TRUB1, TRUB2, TSEN54, TSSC4, TTC14, TTC6, TTC9, TTF1,
TTTY11, TUBA1A, TXNRD1, UACA, UAP1, UBALD2, UBE2E2, UBE2L3, UBL7, UCA1, ULK4, UNC45B, UNC5CL, UQCC3, URB2, USP3, USP35, USP43, USP44, UST, UTP18, UTP23, UTP3, UVSSA, VASN,
VASP, VDAC1, VGLL4, VIPR1, VPS13B, VPS25, VPS37B, VPS41, VTCN1, WAPL, WASF3, WDR24, WDR43, WDR55, WDR74, WNT5A, WTIP, WWC1, WWP1, XAGE3, XG, XKR7, XRCC5, YAP1, YARS2,
YEATS2, YIPF2, YTHDF3, YWHAB, ZBED5, ZBTB38, ZBTB40, ZBTB45, ZC3H10, ZC3H12C, ZCCHC10, ZDHHC14, ZDHHC5, ZHX2, ZKSCAN1, ZKSCAN5, ZMAT2, ZMAT3, ZMYM4, ZMYND8, ZNF148, ZNF250, ZNF252P, ZNF254, ZNF335,
ZNF341, ZNF383, ZNF469, ZNF488, ZNF490, ZNF496, ZNF529, ZNF569, ZNF579, ZNF595, ZNF608, ZNF618, ZNF623, ZNF664, ZNF668, ZNF675, ZNF680, ZNF703, ZNF710, ZNF713, ZNF716, ZNF74, ZNF750, ZNF823, ZNF846,
ZNRF2, ZRANB2, ZSCAN20, ZXDA

Study: PMID:23300383
